# matn3

Organism: Homo sapiens
Source: Harmonizome dataset GeneRIF Biological Term Annotations
Set type: biological term
Association: gene-biological term associations from literature-supported statements describing functions of genes
Measurement: association by literature curation

matrilin 3. This gene encodes a member of von Willebrand factor A domain containing protein family. This family of proteins is thought to be involved in the formation of filamentous networks in the extracellular matrices of various tissues. This protein contains two von Willebrand factor A domains; it is present in the cartilage extracellular matrix and has a role in the development and homeostasis of cartilage and bone. Mutations in this gene result in multiple epiphyseal dysplasia. [provided by RefSeq, Jul 2008] (NCBI Entrez Gene Database, 4148)

Genes (4):
MATN3 LAPTM4B COMP COL9A1
